# Ptpn5

Organism: Mus musculus
Source: miEAA, miRTarBase mature

microRNAs (2):
mmu-miR-149-5p, mmu-miR-181a-5p
